# N-acetyl-L-aspartate-L-glutamate ligase activity

Organism: Bos taurus
Source: Gene Ontology annotations
Aspect: molecular function
Evidence codes: IBA biological aspect of ancestor; IEA electronic annotation; ISS sequence or structural similarity

Catalysis of the reaction: ATP + N-acetyl-L-aspartate + L-glutamate = ADP + phosphate + N-acetylaspartyl-glutamate.

Genes annotated directly (2):
- RIMKLA (ribosomal modification protein rimK like family member A): enables, IBA; IEA
- RIMKLB (ribosomal modification protein rimK like family member B): enables, ISS; IBA; IEA

Identifier: GO:0072590
Parent terms: is a ligase activity, forming carbon-nitrogen bonds
